# canalicular bile acid transport

Organism: Bos taurus
Source: Gene Ontology annotations
Aspect: biological process
Evidence codes: IEA electronic annotation

Enables the transfer of bile acid from one side of a hepatocyte plasma membrane into a bile canaliculus. Bile canaliculi are the thin tubes formed by hepatocyte membranes. Bile acids are any of a group of steroid carboxylic acids occurring in bile, where they are present as the sodium salts of their amides with glycine or taurine.

Genes annotated directly (1):
- ABCB11 (ATP binding cassette subfamily B member 11): involved in, IEA

Identifier: GO:0015722
Parent terms: is a bile acid and bile salt transport; is a secretion
